Organism: Caenorhabditis elegans
Source: WormEnrichr library GO Biological Process AutoRIF
Set type: genes linked to the term through PubMed papers that mention both

Genes (30):
sams-1, ptr-24, set-16, grl-21, pmt-1, nex-3, fat-6, pmt-2, mdt-15, arf-1, nhr-25, set-1, set-2, nex-4, fat-7, fat-5, mboa-7, pod-2, cka-2, nex-1, daf-7, acs-4, rsks-1, nhr-49, mboa-6,
daf-2, mdt-28, ech-7, sbp-1, nex-2

Set: phosphatidylcholine biosynthetic process (GO:0006656)
